# adrenal cortex disease

Organism: Mus musculus
Source: Alliance of Genome Resources disease annotations
Evidence codes: IEA electronic annotation

An adrenal gland disease that is located in the adrenal cortex.

Associated genes (1):
- Trp53 (transformation related protein 53): implicated via orthology, IEA based on TP53 (Hsa)

Further genes annotated to more specific terms (40):
- Armc5 (armadillo repeat containing 5)
- Avpr1b (arginine vasopressin receptor 1B)
- Bsnd (barttin CLCNK type accessory beta subunit)
- Cacna1h (calcium channel, voltage-dependent, T type, alpha 1H subunit)
- Ciita (class II transactivator)
- Clcn2 (chloride channel, voltage-sensitive 2)
- Clcnka (chloride channel, voltage-sensitive Ka)
- Clcnkb (chloride channel, voltage-sensitive Kb)
- Clec16a (C-type lectin domain family 16, member A)
- Crh (corticotropin releasing hormone)
- Cybb (cytochrome b-245, beta polypeptide)
- Cyp11b1 (cytochrome P450, family 11, subfamily b, polypeptide 1)
- Cyp11b2 (cytochrome P450, family 11, subfamily b, polypeptide 2)
- Drd2 (dopamine receptor D2)
- Gabra6 (gamma-aminobutyric acid type A receptor subunit alpha 6)
- Gnas (GNAS complex locus)
- H2-Ab1 (histocompatibility 2, class II antigen A, beta 1)
- H2-Eb1 (histocompatibility 2, class II antigen E beta)
- H2-Eb2 (histocompatibility 2, class II antigen E beta2)
- Hsd11b2 (hydroxysteroid 11-beta dehydrogenase 2)
- Kcnj1 (potassium inwardly-rectifying channel, subfamily J, member 1)
- Kcnj5 (potassium inwardly-rectifying channel, subfamily J, member 5)
- Kdm1a (lysine (K)-specific demethylase 1A)
- Maged2 (MAGE family member D2)
- Nr0b1 (nuclear receptor subfamily 0, group B, member 1)
- Nr3c1 (nuclear receptor subfamily 3, group C, member 1)
- Pde11a (phosphodiesterase 11A)
- Pde8b (phosphodiesterase 8B)
- Prkaca (protein kinase, cAMP dependent, catalytic, alpha)
- Prkar1a (protein kinase, cAMP dependent regulatory, type I, alpha)
- Ptpn22 (protein tyrosine phosphatase, non-receptor type 22 (lymphoid))
- Ren1 (renin 1 structural)
- Ren2 (renin 2 tandem duplication of Ren1)
- Rr609
- Serpina1a (serine (or cysteine) peptidase inhibitor, clade A, member 1A)
- Serpina1b (serine (or cysteine) preptidase inhibitor, clade A, member 1B)
- Serpina1c (serine (or cysteine) peptidase inhibitor, clade A, member 1C)
- Serpina1d (serine (or cysteine) peptidase inhibitor, clade A, member 1D)
- Serpina1e (serine (or cysteine) peptidase inhibitor, clade A, member 1E)
- Slc12a1 (solute carrier family 12, member 1)

Identifier: DOID:3952
Synonyms: adrenal cortex diseases
Parent terms: is a adrenal gland disease
Child terms with annotated genes: primary pigmented nodular adrenocortical disease (4); adrenal cortical hypofunction (7); adrenal gland hyperfunction (30); Adrenal Cortex Neoplasms (4)
